# inositol phosphorylceramide mannosyltransferase activity

Organism: Schizosaccharomyces pombe
Source: Gene Ontology annotations
Aspect: molecular function
Evidence codes: ISO sequence orthology

Catalysis of the reaction: a 1D-myo-inositol-1-phospho-N-[(R)-2-hydroxy-very-long-chain fatty acyl]-(R)-4-hydroxysphingoid base + GDP-alpha-D-mannose = an alpha-D-mannosyl-(1,6)-1D-myo-inositol-1-phospho-N-[(R)-2-hydroxy-very-long-chain fatty acyl]-(R)-4-hydroxysphingoid base + GDP + H+.

Genes annotated directly (1):
- imt1 (inositol phosphorylceramide mannosyltransferase activity Imt1): enables, ISO

Identifier: GO:0103064
Parent terms: is a mannosyltransferase activity
